GO term: behavioral response to nutrient
Species: Drosophila melanogaster
Database: Gene Ontology annotations
Description: Any process that results in a change in the behavior of an organism as a result of a nutrient stimulus.
Identifier: GO:0051780
Synonyms: behavioural response to nutrient
Parent terms: is a behavior; part of response to nutrient
Child terms with annotated genes: proboscis extension reflex (8)
Aspect: biological process
Evidence codes: IMP mutant phenotype

Genes annotated directly (1):
- SLC5A11 (Sodium/solute co-transporter-like 5A11): involved in, IMP PMID:23542692

Further genes annotated to more specific terms (8):
Sh, Ggamma1, Gr64d, Ir56d, Gr64a, Gr5a, Ih, shi
